# P38A

Organism: Homo sapiens
Source: KEA3, The Kinase Library library
Content: substrates predicted from peptide-array kinase motifs

Predicted substrates (702):
ROBO3, PARVA, FAT3, DMAC1, PHC1, TSSC4, MTSS2, CTTNBP2NL, CEP192, BEND5, PDLIM2, ATAD2, SFPQ, TRMT1, CIT, RGPD4, PIM2, RELL1, GORASP1, DMWD, MEPCE, PNRC2, SYN1, SRRM2, MAP7D2,
PEAK1, MADD, PRKAG2, KSR1, ARHGEF40, USP43, IRAK1, CENPB, ENDOV, TRAPPC14, SPHK2, PROSER3, GJA1, RAI1, GPRIN1, INPP5J, INPP5E, SOS1, MYO9A, DCAF1, PCDHA11, CASKIN1, SPNS2, NHSL2, NFATC4,
MTCL2, TJP2, RBL1, MAP3K9, CEBPE, ACD, MYC, SPECC1L, ELK1, CHAMP1, DUSP8, TPR, ITCH, VIRMA, LARP1, EPHB4, PRAM1, TTN, STRN4, RIPOR1, ANKRD34A, NECAB2, KCTD14, PCDHA12, NDEL1,
GSE1, RAD9A, SPEG, CIC, JPH2, SOWAHC, BIN2, BAHD1, NFATC2IP, KDM5A, DNAJC30, PHLDB1, PKN3, DMAP1, PLEKHN1, BCLAF1, SETD1B, GAS2L1, EP300, DOCK5, TCOF1, NOS3, TH, FMN2, CEP120,
TSC2, ZDHHC18, ARFGEF3, AHRR, RAC1, LSP1, TTC31, STAT3, RITA1, PDXDC1, KANK2, CTNND2, ARHGAP4, SOX18, COL12A1, DAB2IP, CDK13, BCL9L, DAZAP1, LIMD1, YRDC, RUSC2, PCF11, MTCL1, HSF4,
FGD4, ZXDC, ZC3H18, DNM1, BAG3, TRPS1, WIPF3, GIGYF1, DMTN, EFHD2, PCDHAC2, SIPA1, COBLL1, AHNAK, DYRK2, DDX49, RIF1, TRA2B, AKIRIN2, SAMD1, ARHGAP22, FOXL2, RGL3, TCF7L2, PIAS4,
DOT1L, HCN2, MAP2, CCDC74B, CHD9, AKAP4, KSR2, SHANK2, KMT2B, PRAG1, CCDC74A, PRRC2A, FOXC1, TNIP1, SNX14, PTH1R, PIK3R2, PPP2R3A, TADA2B, MSL3, PIP4P1, MTA2, EEPD1, ITPKB, ERBB2,
TMC8, NBEAL2, KANK3, CACNA1H, NPDC1, HIF1A, MSL1, ZNF521, ISL2, NCKAP5, NCF2, NFIX, HEYL, ASAP1, TGFB1I1, BSN, DENND4A, PPP1R18, MAP7D1, FGD2, AFF1, MAPT, PPP1R13L, SH3BP1, ZNF609,
CCDC88B, SRRM1, BTBD10, RGPD6, TCF3, PRR36, LAT, DUT, VRK3, IRS2, ARID1B, COL4A2, PHIP, MYO3B, PHF1, EDRF1, KANSL3, CKAP2L, LEF1, SCAF11, SMARCC2, LIG3, NR2F1, REPS1, LARP1B,
ACVR2A, EFR3A, FBXO46, SLC2A4RG, NCOA1, LSR, DEAF1, TUSC1, CDK10, PCDHA8, C2CD3, ORC1, PCDHAC1, NELFA, CCDC9, DGKZ, PPP6R1, NOTCH3, HSPA12B, CASP9, ESYT2, MECOM, NUP133, CNOT12, MICALL2,
EPS8L2, TAF12, DOCK1, GTSE1, E2F4, TBX18, ANKRD11, FBRS, REM2, TFPT, TXNRD3, SYTL5, HUWE1, NUMA1, PGR, SRP72, MAST2, ERF, PHLDA2, MAP2K1, ADRB1, ZC3H13, ARHGEF6, UBR4, ZNF687,
ARL6IP6, CARMIL1, FAT2, BCL2L11, LARP4, CCNF, CARD10, UBE4B, FAM110D, MAVS, PPFIA1, SYDE1, SNTB2, ZBTB4, TNS2, ZFP36, RGL2, FHOD1, BRD2, CDC6, PCDHA13, ATXN7L2, PUF60, MISP, MED13,
DYNC1LI2, ARID3A, KIF24, PRIM2, SCRIB, PCDHA1, CAPN3, PML, FAM53B, ZMYM3, MAP3K11, KMT2A, CDC42EP4, INO80B, ZFPM1, MRPL9, VPS13D, RASIP1, GPHN, INSIG1, TBC1D10B, TELO2, EPB41L1, ZNF444, KANSL1,
IRS1, CUEDC1, NHSL3, ARHGAP9, GFI1, SAMD11, SART1, DCAF12, NECTIN2, BCL11A, RNF216, NKX2-4, BRSK2, NOXA1, LAMA1, ARVCF, GARRE1, PRR11, KDM2A, RERE, PKMYT1, ZNF385A, PCDHA2, PLD2, PRR33,
FLVCR1, PARVB, PTOV1, UBA6, ZNF608, FOXE1, ADD2, RFX7, MGA, WDFY4, MMP1, PLEKHG5, ANKZF1, RPL18, EPS8L3, ELK4, RAVER1, MICALL1, HEPACAM, AKIRIN1, PPM1J, PROB1, UBR5, RNF214, SMTN,
MCM9, MCC, CENPV, SIT1, AMPH, TFE3, MYOZ2, CCDC137, ANO2, SLC12A9, TGIF1, PROSER1, KLRG2, ARID5A, CEBPB, FZD6, PALLD, LYL1, KDM6B, KLF16, SP3, SEMA6B, FOXO3, RCSD1, HSF1,
ZNF276, SNAPC2, NDE1, KMT2D, CEP170B, RGPD2, SLCO4A1, PLEKHG3, SLC4A2, PPRC1, PCNX3, SETD5, EPOP, PCDHA10, SH3PXD2B, MAP7, CBARP, ALDH1A1, SELENON, USP15, ERBB4, ARHGAP17, NAPG, SH2B1, SHKBP1,
ESCO2, ZNF142, PDCD6IP, BICD1, COASY, HASPIN, RFLNA, GMIP, ATG2A, HAUS6, FOXQ1, IKZF4, NACA, ATF2, TRAPPC12, TMEM209, ZNF598, GGA3, ACBD3, PPP1R3F, EPS8, COL1A1, ADAM17, SOWAHB, RBM33,
AHDC1, ATP2A3, CNKSR2, CCDC61, SAMD14, KCTD2, UNC45A, ANKRD35, RBMS1, NUP35, FARP1, KCNQ3, POLR3D, MAST4, PLEKHA4, SIPA1L3, STAT4, SGPP1, LIMCH1, CDC25C, PDLIM7, RANBP2, IRX5, KLF11, SPEN,
HAUS5, YAP1, MAZ, AEBP2, KDM3B, PNKP, MTX1, TXLNA, MYCN, IRF2BP2, SRCAP, NPAT, HDAC7, MPG, DENND4B, SCNM1, ETV6, PHACTR4, TMEM51, BTBD1, RGPD8, MAP1A, PIKFYVE, WIZ, PTGR2,
RGPD3, DDX54, POM121, TNRC18, SCAP, N4BP3, CHD3, CNKSR1, SIPA1L1, DCHS1, DENND1C, PRC1, PPP1R10, ARHGEF2, KLF3, IL2RB, YIPF1, PAK6, CC2D1A, MAST3, MTHFD1L, MPND, SNX20, PTPN11, LRFN4,
PCDHA3, SZT2, CROCC, CHST14, RFLNB, MYT1, CSTF2T, MARK3, BCOR, PHF2, FHIP1B, PHRF1, PCDHA7, LMOD2, RASSF7, RSPH3, TPRN, CDT1, COBL, CEP89, ARID1A, CRY2, TRERF1, PCDHA9, REXO4,
ACSL4, KIFC3, WNK3, POLA1, TAF4, PCLO, FHDC1, BCL2L12, L3MBTL2, SHROOM1, SENP6, APBA1, RPUSD1, SEMA3F, PPP4R3A, MCRS1, GBE1, CIZ1, DTX1, MLLT6, SCAF4, GLI2, BRD10, MAP1S, VPS37D,
PRPF3, CADPS, SYT13, MMACHC, ADAT1, ZNF219, COL14A1, GRIP2, INPPL1, TMEM131, UBAP2L, NHERF4, TEAD3, SOX15, ESPL1, ATXN2L, TRIO, RALGAPB, APPL2, ZFPL1, CORO2A, RAPH1, RLF, TROAP, ZBTB16,
RBL2, AGGF1, STAC2, TBC1D17, WASL, AFF2, KIAA0753, TNS1, ANKRD13D, CHD4, PKN1, NCF1, ZNF280C, CRTC2, PPARA, ZMIZ2, MSL3B, MAP7D3, ARHGEF11, PCDHA6, ZNF469, AGAP2, CIPC, EML3, FAM117A,
DRD4, RPS6KA4, SLC9A2, PLEKHO2, SUPT5H, CASS4, MAML1, DACT3, DNTTIP2, RGPD5, RGPD1, NUAK1, HJURP, LMNB2, SEMA4C, PERM1, SMARCAD1, IL17RC, PHF20, PPP4R2, NUP155, AKAP13, ARHGAP30, HDAC9, TUFT1,
ORAI1, PDZD2, SNAI1, RBBP8, USP36, CARMIL2, SYNPO2L, CAMSAP3, RB1, ARHGEF1, EHHADH, TNK2, TRIP10, TDRD7, SRA1, AUP1, NKD1, VWA5B2, BBC3, NIPBL, CCDC86, ZNF462, CDAN1, TBKBP1, MAPKAPK5,
LMNB1, MACF1, VPS28, CDHR5, EIF2AK4, SLAIN2, BRSK1, SHROOM3, TANC2, GYS1, TAF6, ESYT3, ARHGEF17, NKD2, CTAG2, ZNF488, GTF2I, MT-ATP8, MYRF, PI4K2A, INCENP, TRIM11, TSC22D4, GRB10, CDCA3,
USP11, PCDHA5
